Regulator: mmu-miR-101b-3p
Species: Mus musculus
Database: RegNetwork

Targets (803):
Cdc14a Dnmt3a Zfp827 Rapgef6 Agk Phf3 Bach2 Rbmx Lrrc4 Ece1 Papolg Sub1 Bcas3 Tnfaip8l3 Fam3c Crebrf Kctd6 Ttn Ube2a Cytip Awat2 Sel1l Arcn1 Kcnd2 Celf2
Klf8 Garre1 Dipk2a 6030498E09Rik Pde4a Mstn Dcaf7 Eif5a2 Ankrd12 Crls1 Sall1 Zfp532 Kdm7a Flrt3 Ino80d Ttbk2 Emd Egln2 Pds5b Npnt Vwc2 Lrrfip2 Rab14 Rcn2 Sec24d
Dgki Fndc3a Pappa2 Mcm3 Wfdc3 Zfand3 Itm2a Zbtb7c Pomgnt1 Tgif1 Trp53inp1 Mak16 Aspn Rpia Pcdh8 Robo2 Fbxl17 Tmem161b Tgif2 Ddx3x Stag2 Zc3h11d Pdzd11 Rorb Atg101
Ube2d2a Kif5b Sec24a Dag1 Met Epb41l1 Son Ascc3 Gab1 Pcdh18 Nrxn1 Baz2b Pex5 Arid1a Xkr6 Spaca9 Mrps23 Baz1a Zfp503 Cmya5 Socs5 Ppp1r8 Edem3 Zfp618 Gga3
Brd4 Dcbld2 Eif4g2 Flrt2 Spidr Scgn Rbm47 Ccng2 Smap1 Epn2 Ric1 Kbtbd8 Thrb Fam120c Fubp3 Lrrtm2 Tia1 Vkorc1l1 Gabrb2 Hormad2 Top1 Rap1b Ppp2r2a Tab3 Fam76b
Trim2 Stat6 Rap2b Trappc8 Pptc7 Trp53inp2 Dnajc7 Tab2 Tent4b Ctcf Camsap2 Rock2 Spop Rhoq Negr1 Akt3 Actl11 Rac1 Tsc22d1 Samsn1 Map3k13 Tvp23b Cdk5r1 Scn1a Atxn1
Slc1a1 Ehbp1 Mak Pum2 Afdn Ss18 Bbs9 Gpr85 Fbxl14 Igfbp5 Wsb1 Inpp5d Abhd17b Mmd2 Slc22a7 Smarca4 Kpna3 Ctdspl2 Bhlhb9 Ipo11 Tulp4 Tmed5 Rc3h2 Arpp21 Marcksl1
Pdhx Nacc2 Sik2 Prok2 Rhoa Rad54l2 Stk24 Lhx9 Idh1 Zeb1 Bmpr1b Ero1a Ppp3r1 Nrk Khdrbs3 Lifr Magi1 Chek1 Uhmk1 Xpr1 Yes1 Cxadr Greb1l Egln1 Ppfia1
Tnpo1 Naca Tcf4 Id4 Fos Tgfbr1 Grb7 Rars1 Ehmt1 Phtf1 Prelid3b Slc2a13 Creb1 Glce Ubr7 Mpzl3 Slc4a4 Metap1 Derl2 Cyp2j13 Dip2c Fga Iqcb1 Rarb Atp2b2
Cct4 Cdh11 Nlk Zfp367 Mapk8 Scamp1 Asic1 Tnrc6a Fundc1 Nr3c2 Mapk6 Agfg1 Kat7 Tshz3 Golga4 Bnip2 Sgip1 Zc3h11a 2410004B18Rik Smarca2 Rbbp6 Bex2 Ncoa2 Gmps Dmd
Hvcn1 Stc1 AI661453 Prkaa1 Kdm5a Pbx3 Ccnt2 Gm1587 Ssx2ip Ptpn2 Nufip2 Zfp113 Tnrc6b Csnk1g3 Hnrnpu Top2a Hand2 Rgs1 Ogt Trim63 Smarcd1 Tfdp2 Nova1 Ptpn9 Myb
Eya1 Hdgfl3 Bclaf3 Cers2 Ostm1 Clcn3 Zfp652 Cltc Mrgbp Dusp1 Agpat1 5430402E10Rik Slc25a12 Ralgps1 Rasd2 Cdc42ep3 Hnrnpf Fryl Mmp16 Rgs14 Ing3 Runx1 Hey2 Srpk2 Zfhx3
Prrc2c Pafah1b1 Zfp24 Scn2a Ocln Cdh20 Sox9 Ube2d3 Tbpl1 Neurod1 Slc12a7 Tmeff1 Phex Cadm1 Prxl2a Cxcl12 Pak3 Cxxc5 Cblb B3galt1 Mtor Abca1 Sinhcaf Slc38a2 Kmt2a
Castor2 Slc12a2 Adamts20 Pcgf5 Dlgap3 Samd5 Cpeb2 Hdac9 Bzw1 Rpgrip1l Lrrc39 Rnf25 Naa30 Ndrg4 AI593442 Ywhae Pnisr Intu Rundc3b Kif2a Ube2d1 Fmn2 Sucla2 Rabgap1l Ezh2
Rab30 Hoxd4 Bdp1 Dgcr2 Rap2c Gse1 Junb Zfp704 Asxl2 Chrm3 Socs7 Akip1 Nkiras1 Zfp64 Dlg5 Rev3l Atxn7l3 Lrrn3 Sorcs3 Tspyl4 Tgfbr3 Ankib1 8030474K03Rik Fbn2 Atp1b2
Ccnj Cxcl10 Spata2 Wscd1 Emc6 Tmem39b Wasl Ubap2l Aff1 Ankrd52 Terf2 E4f1 Vcan Mbnl1 Lrp2 Tet2 Slc39a10 Med14 Eln Gan Zfp148 Rbm27 Anxa2 Lrrtm1 Hnrnph1
Bcl11a Mtcl1 Tmem68 Nup188 Ppfia2 Mepce Gja1 Bzw2 Rin2 Bmal1 BC031353 Brpf1 Lmtk2 Odz3 Stmn1 Zfp746 Abtb2 Col4a3 Mppe1 Zfp385b Rrm1 Wnk1 Map2k4 Prkar2b Ctr9
Stk26 Pde1c Frs2 Cbl Sh3gl2 Cdh5 Vcf1 Cbfa2t2 Nog Ncoa6 Tnfrsf13c Selenoi Gzf1 Bean1 Cdk8 Rtn4 Nectin3 Cav3 Onecut2 Plxna2 Nfe2l2 Pip5k1c Pals1 Rsrc2 Ddit4
Mmp15 Pdgfa Tanc2 Nol4l Neurod4 Atp1b1 Rhot1 Ankzf1 Sim1 Nid2 Arid4b Ccdc88a Phf6 Dlc1 Lcorl Nsd1 Ppfia4 Pacrg Pogz Fcsk Stau2 Mapk7 BC017647 Lrrn1 Bcl2l11
Nin Hapln1 Rspo1 Ankrd17 Wdr73 Myrip Aebp2 Dock3 Mxd1 Cep350 Zbtb34 Zc3h4 Shisa6 Tbc1d14 Dpy30 Filip1l Abcc5 Usp38 Arfgef3 Mbnl3 Nacc1 Ccdc18 Morn4 Slain2 Stam2
Sebox Emp1 Rnf170 Rbl2 Btbd3 Gsk3b Usp47 Atxn1l Tm9sf3 Crtam Hnf4g BC057022 Enpep Tlk2 Cpeb3 Zc2hc1a Gdf10 Trib1 Acvr1c Skint9 Mlec Tfpi2 Lrch1 Ankrd40 Mtmr2
Inpp4a Neto2 Ablim1 Dtna Chtf8 App Ipo5 Accsl Dmxl2 Pknox1 Vcam1 Ddx19b Mbnl2 Nr2f2 Arrdc3 Rab38 Rxrb Ppp2r5e Sltm Pcdh7 Ccdc85a Zfp804a Arhgap26 Polr1d Cadm2
Nfib Hycc2 Nalcn Slc25a36 Dyrk1a Zswim5 Nr6a1 Mycl Mff Kcna1 Mef2a Arhgef10 Ap3s1 Unc79 Rab1 Rnmt Syncrip Mex3c Kdm6b Tead3 Lrrfip1 Cdr1os Togaram1 Map3k4 Aldh1a3
Htra3 Atrx Esco1 Zfhx4 Zcchc2 Foxo6 Tk2 Nudt11 Ankrd13c Adamtsl3 Hspe1 Map3k8 Zfx G3bp2 Scn8a Rnf111 Rbbp7 Stard13 Sgpl1 Fzd4 Ifi44l Ubn2 Elapor1 Trio Ott
Zfp36l2 Pcdh10 Cib4 Epc1 Kansl1l Khdrbs2 Ace2 Ndrg3 Pkn2 Dcun1d3 Slc19a2 Cnn3 Glcci1 Tspan5 Akap6 Magi2 Trpc4 Uevld Selenop Tbl1xr1 Fosl2 Snx4 Tanc1 Cebpz Abhd17c
Begain Adamts17 Adamts10 Stim2 Myo1e Brd8 Arhgef3 Glra2 Pnrc1 Gnb1 Erp44 Camta1 Iffo2 Fbxo27 Fat4 Rreb1 Lonrf1 Ikzf2 Fmr1 Zeb2 Baz2a Ajap1 Fam168a Dr1 Syn2
Cbx4 Ptprj Slc30a7 Ablim3 Ythdf3 Ube2q1 Hnf1b Bicd2 Dennd2c Trpc7 Sox6 Plxnb1 Snn Mycn Kcnb2 Fzd6 Lcor Mmgt1 Gad2 Ubr3 Kat6b Umod Tmem65 Proser1 Rnf44
Cebpa Eed Cilk1 Sgk1 Srf Ypel2 Pik3c2b Tspan12 Cep43 Jdp2 Pakap Zfp207 Mbtd1 Tsc22d2 Rbm25 Tal1 Hapstr1 Mgrn1 Batf3 Sult4a1 Yy1 Msx1 Chmp5 Rnf38 Fbxw11
Etv5 Fbxw7 Ro60 Nup42 Etv1 Lratd1 Sacm1l Parn Rab39b Ets1 Purg Kdm3a Dstyk Cmc1 Srsf10 Odf2 Phf20l1 Ceacam13 Cdyl Mex3b Unc45a Qki Akirin1 Mob4 Ankrd11
Magea13 Sox11 Ptgs2 Gcc2 Slc20a2 Has2 Crisp4 Dok2 Stk4 Sumo3 Otud4 Gata3 Arid2 Efnb2 Cacnb2 Ranbp9 Tmem135 Vps35 Ndfip1 Cacna1d Pank3 Cxxc4 St18 Desi2 Lingo2
Sp4 Rab6a Hipk1 Kif1b Dip2b Aplp2 Tmem19 Fbxw8 Kat6a Phlda1 Adcy6 Bclaf1 Pank1 Kbtbd2 Rnf139 Klf6 Itga8 Hnrnpab Rab5a Ank2 Crebzf Pak5 Col10a1 Ipo8 Tnks2
Slc23a2 Trp63 Zfp654 Ash1l Wdfy3 Nr1d2 Emp2 Sumo1 Mtss2 Kpnb1 Nek7 Erbin Rspo2 Fam78a Rps6ka5 Elf5 Smarca1 Timp3 Med13 Prpf4b Cttnbp2 Slc25a3 Cpeb1 Lmnb1 Zbtb18
Nptx1 Zswim6 Tfap4
